Gene list: SHOC2 M1731 mutant abolishes MRAS complex function
Species: Homo sapiens
Database: Harmonizome dataset Reactome Pathways 2024
Link: https://reactome.org/PathwayBrowser/#/R-HSA-9726840
Set type: pathway
Association: protein-pathway associations from curated pathways
Measurement: association by literature curation

Genes (8):
- PPP1CC (protein phosphatase 1 catalytic subunit gamma)
- SHOC2 (SHOC2 leucine rich repeat scaffold protein)
- ARAF (A-Raf proto-oncogene, serine/threonine kinase)
- YWHAB (tyrosine 3-monooxygenase/tryptophan 5-monooxygenase activation protein beta)
- BRAF (B-Raf proto-oncogene, serine/threonine kinase)
- RAF1 (Raf-1 proto-oncogene, serine/threonine kinase)
- PPP1CB (protein phosphatase 1 catalytic subunit beta)
- MRAS (muscle RAS oncogene homolog)
